Gene set: PMC10741975__F5
Species: Homo sapiens
Database: Harmonizome dataset PFOCR Pathway Figure Associations 2024
Description: Compound-pathway network has 41 points and 151 lines (Pathway Figure Optical Character Recognition, )
Study: PMC10741975
Link: https://pfocr.wikipathways.org/figures/PMC10741975__F5.html
Set type: pathway
Association: protein-pathway associations extracted from figures in published literature
Measurement: association by literature curation

Genes (16):
CCR2, CCR3, CTSK, PIK3CB, CXCR3, JAK3, MAP3K5, MAP3K14, PIK3CD, CDK4, STAT6, MAPK9, TNF, GSK3B, MTOR, PIK3CA
